# HOXB9 (homeobox B9)

Organism: Homo sapiens
Source: TFLink, small-scale evidence

Targets (1):
- NCAM1 (neural cell adhesion molecule 1): inferred by curator [TRED]; PMID 17202159
